molecular function (GO:0003674)
Arabidopsis thaliana, miEAA, GO Annotations indirect mature

microRNAs (6):
- ath-miR173-5p
- ath-miR1888a
- ath-miR408-3p
- ath-miR774a
- ath-miR859
- ath-miR863-3p
